PD232662
Homo sapiens, Probes & Drugs

Targets (5):
- DNAB: biochemical pActivity 5.12
- GAA (alpha glucosidase): biochemical pActivity 4.45
- HTT (huntingtin): biochemical pActivity 5.35
- KDM4E (lysine demethylase 4E): biochemical pActivity 4.55
- RAD51 (RAD51 recombinase): biochemical pActivity 5.81
